UNCX (UNC homeobox)
Homo sapiens, ChEA3 tissue library, cervix

Content: genes co-expressed with the factor in samples of this tissue

Co-expressed genes (300):
RP11-350G8.4, RPSAP68, RPS27P20, RP11-205M3.1, CTD-3141N22.1, RP11-775L16.1, RP11-571I18.2, RP11-618I10.2, RP11-91A18.1, RPL23AP71, RP11-66B24.3, AL022345.11, CICP18, RP11-521D12.4, RP11-1100L3.4, SELENOWP1, RP11-379P1.4, AC079355.1, CTC-235G5.2, AC068831.12, SNRPD2P2, HMGN1P4, HMGA1P7, CTA-221G9.10, RP11-331N16.1,
AC008069.2, RP11-380I10.2, RP11-345J4.6, EIF4BP1, ELOCP21, AC009474.2, RPS6P7, SLITRK2, CTD-3244O18.5, USP17L6P, RP11-216P16.6, MT1HL1, PSMC1P5, RP11-252P18.1, CACNA1S, SOX14, RP11-474L11.3, AP000859.4, DAZ4, DEFB117, DEFB128, E2F6P2, IGLVIV-64, NDUFA5P7, OR10K1,
OR12D1, OR2Y1, OR7E85P, RP11-12N13.2, RP11-483E23.3, SLC9B1P1, UBE2DNL, RP11-583F24.3, FAM47B, LCE2B, OR4N5, TAAR6, TRGJP1, SSTR4, RP11-81M19.1, OR2M5, KRTAP10-3, KLRF2, SCGB1D1, OR1E1, AC092170.1, KB-1183D5.16, OR5J2, OR4C5, GNL2P1,
OR13G1, CTD-2049O17.1, RP11-256G5.1, TRIM64, RP11-609L3.1, RP11-428O23.1, OR2M3, RP11-231C14.8, OR5H15, NF1P11, TPI1P4, GTF2IP8, RP11-702C7.1, OR5L2, RP4-725G10.4, KRT18P6, RP11-91K8.2, AC108938.3, TRBV25OR9-2, RP5-905H7.7, CH17-232I21.1, CHEK2P3, RP11-709P2.1, SPANXN5, OR51T1,
OR2T3, TRBV8-2, AC104451.2, CYP2A7P1, RP4-733B9.1, RP11-511P7.4, SOX1, CTB-152G17.4, LIM2, OR9Q2, URAD, IGLV3-17, TRIM42, NF1P6, RP11-17M15.4, KRT71, OR10H2, RP11-288D15.1, MOS, GSTA7P, SEC11B, ACTR3BP3, OR2T35, PES1P1, DUX4L16,
UGT2B25P, CLEC2A, OR56A1, FDX1P2, TCP11X1, IGKV1D-42, TRAV10, TMEM225, OR13F1, RP11-101B14.1, GPR33, TSPY2, NDUFB11P1, AC007064.29, REXO1L6P, RPL26P3, USP17L22, OR7C2, RSL24D1P5, OR4A47, GSTA2, MTCO1P3, OR1N2, AC098614.1, RP11-561C5.1,
FGF6, PRSS3P5, FMO7P, ASCL4, FTH1P15, KLHL1, RBMY1HP, RP4-801G22.3, TPRX2, Z83313.1, CH17-39B16.2, FAM47C, KB-67B5.12, SPATA31E3P, SPATA31D1, HNRNPCP9, RP4-614C10.3, NEUROG1, RP1-62D2.4, ABHD17AP7, DADB-110M10.7, DAMA-236L13.19, DEFB126, LL22NC03-123E1.5, RP11-222O23.1,
RP11-234P3.4, RP11-401F2.2, RP11-434J24.3, RP11-58O3.1, RP6-43L17.2, XXBAC-BPG32J3.19, OR4L1, RP11-321E2.10, RP11-554D14.1, COX5BP7, AC103563.7, SEPTIN14P2, NDUFS5P2, RP11-570J4.2, RP4-663N10.2, NDUFB4P4, LL22NC03-30E12.10, ADAD1, TRDV1, RP11-554D14.5, USP17L9P, OR7A1P, STRADBP1, RP11-137L10.5, UTF1,
OR5B2, AC006335.2, OR6C64P, OR7K1P, RP11-1037D22.1, RP11-285M22.2, OR10AF1P, SDHDP1, FAM90A23, KRTAP10-12, VDAC1P9, RP11-560A7.1, RPS20P10, AC010740.1, CER1, OR8A3P, AARS1P1, ABC12-47043100G14.2, ABC9-43961700F1.1, ABCB10P1, ABHD17AP8, AC002127.2, AC004386.3, AC004866.1, AC005042.1,
AC005176.3, AC005357.1, AC005626.3, AC006070.12, AC006133.3, AC006133.7, AC006328.1, AC006335.10, AC006335.6, AC006366.3, AC006390.4, AC006445.1, AC006499.9, AC006987.5, AC006989.2, AC007115.3, AC007274.2, AC007274.5, AC007322.1, AC007322.3, AC007322.5, AC007322.7, AC007742.3, AC007967.3, AC007967.4,
AC008173.1, AC008622.1, AC008641.1, AC008746.10, AC008984.5, AC009121.1, AC009161.1, AC009237.13, LINC03052, AC009237.4, AC009237.5, AC009237.6, AC009491.1, AC009491.2, AC009494.3, AC009892.2, AC009892.5, AC009892.9, AC009947.2, AC009965.1, AC010086.5, AC010141.1, AC010141.4, AC010141.6, AC010141.8,
AC010153.3, AC010518.2, AC010518.3, AC010655.1, AC010731.6, AC011233.2, AC011380.1, AC011998.2, AC012005.2, AC012075.1, AC012363.1, AC013269.5, AC013442.1, AC016694.2, AC016734.1, AC016907.2, AC016991.1, AC017019.1, AC018880.2, AC018892.8, AC018902.1, AC019185.3, AC022210.1, AC023128.2, AC023274.4
